Organism: Homo sapiens
Source: Harmonizome dataset HMDB Metabolites of Enzymes
Set type: metabolite
Association: protein-metabolite associations by manual literature curation
Measurement: association by literature curation

Genes (8):
CYP2D6, HRH1, CYP3A5, CYP2J2, ABCB1, CYP3A7, KCNH2, CYP3A4

Set: Astemizole
Link: http://www.hmdb.ca/metabolites/HMDB14775
